Compound: Macitentan
Species: Homo sapiens
Database: DSigDB
Evidence: approved drug, PubChem bioassay activity

Targets (2):
- EDNRA (endothelin receptor type A)
- EDNRB (endothelin receptor type B)
